Gene set: 5S rRNA binding
Species: Homo sapiens
Database: Harmonizome dataset GO Molecular Function Annotations 2025
Description: Interacting selectively and non-covalently with 5S ribosomal RNA, the smallest RNA constituent of a ribosome. (Gene Ontology, GO_0008097)
Link: http://amigo.geneontology.org/amigo/term/GO:0008097
Set type: molecular function
Association: gene-molecular function associations from curated gene annotations
Measurement: association by literature curation

Genes (9):
- GTF3A (general transcription factor IIIA)
- MDM2 (MDM2 proto-oncogene)
- MRPL18 (mitochondrial ribosomal protein L18)
- NOP53 (NOP53 ribosome biogenesis factor)
- RPF2 (ribosome production factor 2 homolog)
- RPL11 (ribosomal protein L11)
- RPL5 (ribosomal protein L5)
- RRS1 (regulator of ribosome synthesis 1)
- TSTD1 (thiosulfate sulfurtransferase like domain containing 1)
